Organism: Homo sapiens
Source: ChEA3 tissue library, colon
Content: genes co-expressed with the factor in samples of this tissue

Co-expressed genes (300):
ECI1, KIAA2013, AKR7A2, PXMP2, MAP2K2, RABL6, NELFB, NR2F6, VPS4A, ESRRA, RETREG2, TMEM129, STK11, BTBD6, MGAT4B, PFKL, HIGD2A, SLC25A1, ARHGEF16, RBM10, DDR1, SLC66A2, ZNF219, REPIN1, BTBD2,
GTPBP6, PPP1R26, NAXD, ERBB2, MPND, HACL2, CAMSAP3, USP19, ACADS, TRAF4, SCRIB, LRFN4, MTCH1, ITPKA, CTBP1, OGFOD3, UCK1, ALKBH7, IDH3B, RAB40C, IRF2BP1, FN3KRP, ZDHHC7, ARF5, APEH,
EDF1, TNK1, CENPB, TLE2, KIF1C, CDC42BPG, MMP15, PACS2, EMC10, CEP170B, SAMD1, UPF1, PPFIA3, SEPHS2, ECHS1, MBD3, SLC25A23, SDF4, RPL14, GTF2F1, RNF40, TBC1D9B, ZNF598, ST14, RPS8,
DUS1L, ANKRD9, RPL18, IHH, DVL1, SLC27A4, TPRN, HDHD5, RFNG, TRAF7, AKT1, SPINT1, TMEM203, FBXW5, VPS51, UBAC1, ZNF358, ZNF703, PPP1R37, MAST2, PHETA1, LLGL2, ANAPC2, CLSTN1, RBM15B,
ADCK2, PIGQ, NECAB3, ERI3, PGAP6, EDC4, DAZAP1, PSMD3, GRAMD4, METTL25B, SSU72, SARS2, CDC34, DGKQ, NDUFB7, RNF187, FAAP100, MYO1C, NENF, CAPN1, ABHD12, RPL24, GNA11, HOXB9, C1orf159,
PRKCZ, RPL8, FASTKD4, MAN1B1, LRP5, CD2BP2, GOT1, IVD, COX4I1, SLC33A2, P4HTM, CLUH, SELENOO, MCRS1, TMEM250, ESPN, SDHB, PPP2R5D, STARD10, PTPRF, KIFC2, RNF208, HMG20B, DCST2, HOOK2,
ADAP1, STRN4, FBXW4, SRSF9, LGALS3BP, CORO1B, TSR3, CLIP2, BSPRY, FASTK, RNF220, NHSL3, LRRC45, FBXL15, AXIN1, C9orf40, CRAT, ZNF524, PTDSS2, PCYT2, TADA3, ZBTB42, THRA, DDX54, CIB2,
ZNF513, HOXB5, BDH1, FBXL19, REXO1, CDK16, BAG6, AIFM1, ASAP3, NBL1, CAPN15, TST, TIMM44, NIBAN2, HOXA5, PGAP3, ARHGAP39, FZR1, ADAMTS13, TMEM115, EHMT2, RING1, MTX2, RPL29, GNB2,
COX6A1, LETM1, DNPEP, CPNE2, LCMT1, CTB-50L17.10, METRNL, CTBP2, MAZ, GPAA1, MDH2, RPL7A, PPP6R2, ATPAF1, USP5, NFKBIL1, TMED1, TSPAN17, URAD, RPL12, RPL30, RALY, MIGA2, PLCD3, TSEN54,
MESP1, HNRNPA0, AP3D1, RPL27, PTGES2, GALNT12, ADGRL1, EIF3D, LSM14B, LDHD, SLC52A2, AMN, VARS2, MT-CO3, RASSF7, RHOT2, TUFM, NAPRT, ATXN7L3, CHMP4B, RPS14, CCHCR1, MUM1, ADCY6, ABCA2,
AKAP1, HSD11B2, SHROOM1, TXNL4A, RPS11, RMDN3, DYNLL2, HOXA10, FGFR3, BAHD1, UNC45A, IQCE, ULK3, TOMM40L, MTFP1, VDAC3, ITPK1, TEF, PGRMC1, LRP3, CCDC85C, ATG4D, RPS2P5, HINT1, VPS26B,
ZNF205, POLRMT, EIF2B5, THAP4, RNPEP, ENTREP2, CPSF1, SESN2, SCX, PEX5, RPL3, NOXA1, MAF1, ZACN, HNRNPUL2, SMG5, NEURL1B, EIF3L, TBC1D10B, EPHA10, GAK, ADAT3, PRADC1, ENGASE, RPL35A

Transcription factor: ZNF768 (zinc finger protein 768)
